Organism: Homo sapiens
Source: Probes & Drugs

Targets (5):
- CA1 (carbonic anhydrase 1): biochemical pActivity 7.07
- CA12 (carbonic anhydrase 12): biochemical pActivity 9.17
- CA2 (carbonic anhydrase 2): biochemical pActivity 5.78
- CA9 (carbonic anhydrase 9): biochemical pActivity 6.62
- KDR (kinase insert domain receptor): biochemical pActivity 6.51

Compound: PD081301
